microRNA set: microtubule organizing center localization
Species: Homo sapiens
Database: miEAA, miRPathDB GO Biological process mature

microRNAs (4):
hsa-miR-192-5p, hsa-miR-21-5p, hsa-miR-3660, hsa-miR-92a-3p
